Transcription factor: SOK2 (Sok2p)
Species: Saccharomyces cerevisiae
Database: TFLink, small- and large-scale evidence

Targets (1946):
AAC1 AAC3 AAD10 AAD14 AAD15 AAD16 AAD3 AAD4 AAH1 AAT1 ABF2 ACA1 ACC1 ACE2 ACF2 ACH1 ACO1 ACO2 ACS1 ACS2 ADD66 ADE3 ADE4 ADH1 ADH2
ADH3 ADH4 ADH5 ADH6 ADI1 ADK1 ADP1 ADR1 ADY2 ADY3 AEP3 AFG3 AFR1 AFT2 AGA1 AGA2 AGC1 AGP2 AGP3 AHA1 AHC1 AIF1 AIM10 AIM14 AIM17
AIM18 AIM19 AIM2 AIM23 AIM24 AIM3 AIM36 AIM39 AIM41 AIM46 ALB1 ALD2 ALD3 ALD4 ALD5 ALD6 ALF1 ALG5 ALT1 ALT2 ALY1 ALY2 AMA1 AMD2 AMN1
AMS1 ANP1 ANS1 APA1 APA2 APC11 APC9 APD1 APE1 APE2 APE3 APE4 APJ1 APL1 APT2 AQR1 AQY1 AQY2 ARA1 ARB1 ARC1 ARC15 ARD1 ARG1 ARG3
ARG4 ARG5 ARG7 ARG81 ARH1 ARI1 ARN1 ARO1 ARO10 ARO2 ARO3 ARO4 ARO7 ARO8 ARO80 ART10 ART5 ASA1 ASF1 ASG7 ASH1 ASI3 ASN1 ASN2 ASP1
AST2 ATF2 ATG1 ATG10 ATG11 ATG12 ATG13 ATG14 ATG15 ATG16 ATG17 ATG18 ATG19 ATG2 ATG20 ATG21 ATG22 ATG26 ATG29 ATG32 ATG33 ATG36 ATG39 ATG4 ATG40
ATG41 ATG7 ATG8 ATG9 ATH1 ATO2 ATO3 ATP1 ATP11 ATP14 ATP15 ATP16 ATP17 ATP18 ATP19 ATP2 ATP20 ATP3 ATP4 ATP5 ATP7 ATP8 ATR1 AUR1 AUS1
AVO1 AXL1 AYR1 AZF1 BAG7 BAP2 BAP3 BAS1 BAT1 BAT2 BBC1 BCS1 BCY1 BDF1 BDF2 BDH2 BDS1 BER1 BET2 BET4 BIO2 BIT2 BLM10 BMH1 BNA1
BNA2 BNA4 BNS1 BOP2 BOP3 BRE5 BRX1 BSC1 BSC4 BSC5 BUD7 BUD9 BXI1 CAB2 CAD1 CAF130 CAF20 CAF40 CAJ1 CAM1 CAN1 CAT2 CAT8 CBF2 CBF5
CBP1 CCA1 CCS1 CCW12 CCW22 CDC13 CDC15 CDC16 CDC19 CDC21 CDC25 CDC26 CDC33 CDC36 CDC39 CDC40 CDC60 CGR1 CHA1 CHS1 CHS7 CIC1 CIK1 CIN1 CIN5
CIS3 CIT1 CIT2 CIT3 CKB2 CLD1 CLF1 CLN1 CLN2 CLN3 CMC2 CMC4 CMK1 CMK2 CNL1 COG2 COG6 COP1 COQ4 COQ6 COR1 COS1 COS10 COS111 COS3
COS4 COS6 COS8 COT1 COX12 COX13 COX15 COX17 COX19 COX20 COX4 COX5A COX5B COX6 COX7 COX8 COX9 CPA2 CPD1 CPR1 CPR8 CPS1 CRC1 CRD1 CRH1
CRP1 CRR1 CRS5 CSH1 CSM4 CSR1 CSR2 CST6 CTP1 CTR1 CTR2 CTR86 CTS1 CTT1 CUE2 CUP1-1 CUP1-2 CUP2 CUP9 CUR1 CUS1 CUZ1 CWC27 CWH43 CWP1
CWP2 CYB2 CYB5 CYC1 CYC3 CYC8 CYR1 CYT1 CYT2 DAK2 DAL1 DAL2 DAL4 DAL5 DAL7 DAM1 DAN4 DAS1 DBP2 DBP3 DBP9 DCD1 DCI1 DCP1 DCS2
DDR2 DDR48 DED81 DEF1 DET1 DFG16 DGA1 DGK1 DGR2 DHH1 DIA1 DIA3 DIC1 DIG1 DIP2 DIP5 DIT1 DLD1 DLD3 DMA2 DMC1 DNM1 DOA4 DON1 DOT6
DPB4 DPH5 DPM1 DPS1 DRN1 DSE2 DSE4 DSF1 DSK2 DTD1 DUR1 DUR3 DUS3 DUT1 DYN2 EAP1 EBP2 ECI1 ECL1 ECM1 ECM13 ECM22 ECM23 ECM3 ECM32
ECM33 ECM4 EDC1 EDC2 EDS1 EEB1 EFB1 EFG1 EFT1 EGD2 EGT2 EIS1 ELO2 ELO3 ELP4 ELP6 EMG1 EMI2 EMP46 ENA1 ENA5 ENB1 ENO1 ENO2 ENP1
ENT4 ENV7 ENV9 EOS1 ERB1 ERG10 ERG11 ERG12 ERG13 ERG2 ERG20 ERG24 ERG25 ERG27 ERG28 ERG3 ERG5 ERG6 ERG7 ERG9 ERO1 ERR2 ERR3 ERS1 ERT1
ERV15 ESBP6 ESF2 ESL2 ESS1 EST3 ETR1 EUG1 EXG1 EXG2 FAA1 FAA2 FAA3 FAS1 FBP1 FBP26 FCF1 FCP1 FCY2 FEN2 FES1 FET3 FET4 FET5 FEX1
FHN1 FIG1 FIG2 FIS1 FIT1 FIT2 FIT3 FKS1 FKS3 FLC2 FLO1 FLO10 FLO11 FLO5 FLO8 FLO9 FMC1 FMO1 FMP10 FMP16 FMP23 FMP27 FMP33 FMP40 FMP45
FMP46 FMP48 FMS1 FOX2 FPK1 FRA1 FRE3 FRE4 FRE5 FRE6 FRE7 FRE8 FRS1 FRS2 FRT2 FSH1 FTH1 FTR1 FUB1 FUI1 FUN12 FUN14 FUN19 FUS1 FYV10
FYV5 FYV6 FZF1 GAC1 GAD1 GAL1 GAL10 GAL2 GAP1 GAR1 GAS3 GAS4 GAT1 GAT2 GAT3 GAT4 GCD10 GCG1 GCN3 GCN4 GCV1 GCV2 GCY1 GDA1 GDB1
GDE1 GDH1 GDH3 GEP3 GEX1 GEX2 GGA1 GGC1 GIC2 GID8 GIP1 GIP2 GIP3 GIP4 GIS1 GIS2 GIS4 GIT1 GLC3 GLG1 GLN1 GLN4 GLO1 GLO4 GLR1
GLY1 GMC1 GMC2 GND2 GNP1 GOR1 GOS1 GPA1 GPA2 GPB1 GPB2 GPD1 GPD2 GPG1 GPH1 GPI12 GPM2 GPP1 GPP2 GPR1 GPT2 GPX1 GRE1 GRE2 GRE3
GRH1 GRS1 GRX1 GRX2 GRX3 GRX7 GRX8 GSC2 GSH1 GSM1 GSP2 GSY1 GSY2 GTO1 GTO3 GTT1 GTT3 GUA1 GUK1 GUP2 GUT2 GYL1 GYP1 GYP7 GYP8
HAA1 HAL9 HAM1 HAP1 HAP2 HAP4 HAS1 HBT1 HCR1 HEF3 HEL1 HEL2 HEM1 HEM12 HEM13 HEM3 HES1 HFD1 HHF1 HHO1 HHT1 HIP1 HIR2 HIS1 HIS3
HIS4 HIS5 HIS7 HIT1 HLR1 HMG1 HMRA2 HMS1 HMT1 HMX1 HNM1 HNT1 HO HOG1 HOM3 HOP2 HOR7 HOS2 HOS4 HOT13 HPA3 HPF1 HPT1 HRB1 HRK1
HRP1 HRQ1 HRT1 HSE1 HSF1 HSH49 HSP10 HSP104 HSP12 HSP150 HSP26 HSP30 HSP31 HSP32 HSP42 HSP60 HSP78 HST2 HST3 HTA2 HTB1 HTD2 HUA1 HVG1 HXK1
HXK2 HXT1 HXT11 HXT12 HXT13 HXT14 HXT15 HXT16 HXT17 HXT2 HXT3 HXT4 HXT5 HXT6 HXT7 HXT8 HXT9 HYM1 ICL1 ICL2 ICS2 ICS3 ICT1 ICY1 IDI1
IDP3 IES6 IFH1 IGD1 IKI1 IKI3 IKS1 ILS1 ILV1 ILV3 ILV5 ILV6 IMA1 IMA2 IMA3 IMA4 IMA5 IMD2 IMD3 IMD4 IME1 IME2 IME4 IML1 IML2
IMP3 INH1 INM1 INO1 IPT1 IRA1 IRA2 IRC10 IRC15 IRC20 IRC22 IRC23 IRC7 IRC8 IRS4 ISC1 ISF1 ISU1 ITR1 IWR1 IXR1 IZH1 IZH2 IZH3 IZH4
JEN1 JHD2 JID1 JIP4 KAE1 KAR3 KAR4 KDX1 KEL2 KES1 KGD1 KGD2 KHA1 KIC1 KIN1 KIN3 KIN4 KKQ8 KNH1 KNS1 KRE1 KRE28 KRE29 KRS1 KTI12
KTR1 LAC1 LAM1 LAM4 LAM5 LCL1 LCL3 LDB16 LDB19 LDH1 LEE1 LEU1 LEU2 LEU4 LEU5 LEU9 LGE1 LIA1 LIN1 LOC1 LOH1 LOT5 LPX1 LRE1 LSC2
LSM4 LSM5 LYS1 LYS12 LYS2 LYS21 LYS4 LYS9 MAC1 MAE1 MAG1 MAK10 MAK16 MAK32 MAL12 MAL13 MAL32 MAL33 MAM3 MAM33 MBA1 MBF1 MBP1 MBR1 MCD4
MCH1 MCH2 MCH4 MCH5 MCM7 MCP1 MDE1 MDG1 MDH1 MDH3 MDJ1 MDM31 MDM32 MDS3 MEC1 MEC3 MEF1 MEF2 MEI4 MEK1 MEP1 MEP2 MEP3 MES1 MET12
MET13 MET14 MET16 MET2 MET28 MET3 MET30 MET4 MET5 MET6 MF(ALPHA)1 MF(ALPHA)2 MFB1 MFG1 MFM1 MGA1 MGA2 MGM101 MGS1 MHP1 MHR1 MIC12 MIC19 MIC26 MIC27
MIC60 MID2 MIG2 MIG3 MIT1 MIX14 MIX17 MIX23 MKK2 MLF3 MLP1 MLS1 MMF1 MMS4 MND2 MNE1 MNN1 MNN4 MNR2 MOD5 MOH1 MON1 MOT1 MOT3 MPC54
MPD1 MPM1 MPS1 MRF1 MRH1 MRK1 MRP1 MRP13 MRP4 MRP49 MRP7 MRP8 MRPL15 MRPL20 MRPL24 MRPL31 MRPL35 MRPL39 MRPL40 MRPL7 MRPL8 MRPS18 MRPS5 MRS1 MRT4
MRX10 MRX3 MRX4 MRX6 MRX9 MSB2 MSB3 MSC1 MSG5 MSH5 MSN2 MSN4 MSR1 MSS11 MSS51 MSW1 MTC1 MTC2 MTC3 MTC4 MTH1 MTR2 MUM2 MUM3 MVD1
MVP1 MYO1 MYO4 NAB6 NAF1 NAS6 NAT2 NCA2 NCA3 NCE102 NCE103 NCL1 NCP1 NCR1 NDE1 NDI1 NDJ1 NDL1 NDT80 NEJ1 NEM1 NET1 NEW1 NGL3 NGR1
NHA1 NHP2 NHX1 NIP1 NIP100 NIP7 NIS1 NIT1 NIT3 NNF1 NOC2 NOG1 NOG2 NOP1 NOP12 NOP14 NOP2 NOP56 NOP58 NOP9 NPC2 NPL4 NPR2 NQM1 NRG1
NRG2 NRK1 NRP1 NRT1 NSA2 NTF2 NTH1 NUP1 NUP116 NUP42 NVJ1 OAC1 OAF1 OCA5 OCH1 OLA1 OLE1 OM14 OM45 OPT1 OPT2 OPY1 ORC3 ORC6 ORT1
OSH3 OST3 OST6 OSW2 OXA1 OXR1 OYE2 OYE3 PAC1 PAD1 PAH1 PAI3 PAN5 PAN6 PAU1 PAU10 PAU11 PAU13 PAU14 PAU15 PAU16 PAU17 PAU19 PAU21 PAU22
PAU4 PAU5 PAU6 PAU7 PBI2 PBS2 PCA1 PCD1 PCI8 PCK1 PCL10 PCL2 PCL5 PCL7 PCL9 PCM1 PDC1 PDC5 PDC6 PDH1 PDR1 PDR10 PDR11 PDR12 PDR15
PDR16 PDR17 PDR5 PEA2 PEP12 PEP4 PEP5 PES4 PET100 PET122 PET130 PET54 PET9 PEX1 PEX11 PEX18 PEX2 PEX21 PEX25 PEX29 PEX34 PEX4 PEX8 PFK1 PFK2
PFK26 PFK27 PGA2 PGC1 PGK1 PGM2 PGU1 PHB1 PHD1 PHM7 PHM8 PHO11 PHO12 PHO13 PHO3 PHO5 PHO8 PHO81 PHO84 PHO87 PHO89 PHO90 PHO91 PIB1 PIC2
PIG1 PIG2 PIH1 PIL1 PIM1 PIN3 PIN4 PIP2 PIR1 PIR3 PKC1 PKH1 PKH2 PKP1 PLB1 PLB2 PLC1 PMA1 PMA2 PMC1 PMP1 PMP2 PMP3 PMR1 PMT2
PNC1 PNS1 PNT1 POC4 POG1 POL1 POL31 POM33 POP3 POP5 POR1 POR2 POT1 POX1 PPM1 PPN1 PPX1 PPZ2 PRB1 PRC1 PRE10 PRE5 PRE6 PRE7 PRE8
PRE9 PRI2 PRK1 PRM1 PRM15 PRM2 PRM3 PRM4 PRM5 PRM6 PRM7 PRM8 PRO2 PRO3 PRP39 PRP43 PRR2 PRS2 PRS4 PRT1 PRX1 PRY1 PRY2 PRY3 PSA1
PSD1 PSK1 PSK2 PSO2 PSP1 PST1 PST2 PTC2 PTC6 PTI1 PTK1 PTK2 PTP3 PTR2 PUF2 PUN1 PUP2 PUP3 PUS1 PUS5 PUS7 PUT1 PUT4 PWP1 PWP2
PXA1 PYC1 QCR10 QCR2 QCR6 QCR7 QCR8 QCR9 QDR1 QDR2 QRI1 RAD1 RAD14 RAD16 RAD2 RAD23 RAD26 RAD28 RAD4 RAD51 RAD54 RAD55 RAM1 RAP1 RAS1
RAS2 RAT1 RAV1 RAV2 RAX2 RBG1 RCF2 RCK1 RCL1 RCN2 RCR2 RDI1 RDL1 RDR1 RDS2 REE1 REG1 REG2 REH1 REI1 RER2 REV1 RFA2 RFA3 RFS1
RFX1 RGI1 RGI2 RGS2 RGT1 RHB1 RHO3 RHO5 RIM101 RIM11 RIM15 RIM21 RIM4 RIM8 RIP1 RIX1 RKI1 RLI1 RLP24 RMA1 RMD5 RMD6 RMD8 RME1 RMI1
RML2 RMR1 RNH201 RNH203 RNR2 RNR3 RNR4 RNY1 ROD1 ROG3 ROK1 ROT1 ROX1 ROX3 ROY1 RPC17 RPC31 RPC34 RPC53 RPD3 RPE1 RPF1 RPG1 RPH1 RPI1
RPL12A RPL13A RPL14B RPL15A RPL15B RPL17B RPL18A RPL18B RPL19A RPL20A RPL20B RPL22B RPL23A RPL23B RPL24B RPL25 RPL2A RPL3 RPL31A RPL31B RPL34A RPL34B RPL35A RPL36A RPL37A
RPL40B RPL41A RPL42A RPL43B RPL4A RPL4B RPL6A RPL6B RPL7A RPL7B RPL8B RPL9A RPM2 RPN11 RPN4 RPO41 RPP1B RPP2A RPS0A RPS10A RPS10B RPS11A RPS11B RPS15 RPS17B
RPS18B RPS19A RPS19B RPS1A RPS1B RPS2 RPS20 RPS21B RPS22A RPS22B RPS23A RPS24A RPS24B RPS26B RPS27A RPS28A RPS3 RPS4B RPS5 RPS6A RPS6B RPS7A RPS8B RPS9A RPS9B
RRB1 RRG7 RRI1 RRN3 RRP1 RRP12 RRP3 RRP36 RRP46 RRP7 RRP9 RRT13 RRT14 RRT15 RRT6 RRT8 RSA4 RSB1 RSF1 RSF2 RSM10 RSM26 RSN1 RSP5 RTA1
RTC1 RTC2 RTC3 RTC4 RTN2 RTP1 RTR2 RTS1 RTS2 RTS3 RUP1 RVS161 SAC6 SAC7 SAE3 SAF1 SAG1 SAH1 SAK1 SAM1 SAM3 SAM37 SAM4 SAP1 SAP155
SAS5 SBH2 SBP1 SCL1 SCM4 SCP1 SCP160 SCS3 SCT1 SCW10 SCW11 SCW4 SDH1 SDH2 SDH3 SDH4 SDH8 SDL1 SDO1 SDP1 SDS24 SEC17 SEC18 SEC3 SEC53
SEC63 SEC72 SEC9 SED1 SED5 SEF1 SER1 SER2 SER3 SES1 SET4 SET6 SFA1 SFB3 SFC1 SFG1 SFH1 SFK1 SFL1 SFM1 SGA1 SGF11 SGS1 SHC1 SHE10
SHE4 SHH3 SHH4 SHM2 SHR5 SHU1 SHY1 SIC1 SIM1 SIP18 SIP2 SIP4 SIP5 SIR2 SIT1 SIT4 SKG3 SKI2 SKN7 SKS1 SKY1 SLC1 SLH1 SLM1 SLM4
SLM5 SLU7 SLX9 SLY41 SLZ1 SMA1 SMA2 SMB1 SMF1 SMT3 SNA2 SNA4 SNC2 SND1 SNF11 SNF2 SNF3 SNF6 SNL1 SNO2 SNO3 SNO4 SNQ2 SNT1 SNT2
SNU13 SNX4 SNZ2 SNZ3 SOD1 SOD2 SOF1 SOK2 SOL4 SOM1 SOR1 SOR2 SPB1 SPB4 SPC25 SPE2 SPE3 SPG1 SPG3 SPG4 SPG5 SPH1 SPI1 SPL2 SPO11
SPO12 SPO13 SPO14 SPO20 SPO22 SPO23 SPO24 SPO71 SPO73 SPO75 SPP1 SPR1 SPR3 SPR6 SPS100 SPS18 SPS19 SPS4 SPT23 SRB8 SRD1 SRF1 SRL1 SRL3 SRO77
SRO9 SRP40 SRP68 SRT1 SRY1 SSA1 SSA2 SSA3 SSA4 SSB1 SSB2 SSC1 SSE2 SSF2 SSH4 SSK22 SSN8 SSO2 SSP1 SST2 SSU1 SSU72 SSY5 STB1 STB5
STB6 STD1 STE12 STE2 STE20 STE6 STE7 STF2 STI1 STL1 STM1 STO1 STP3 STP4 STV1 SUA7 SUB1 SUC2 SUI2 SUL1 SUL2 SUN4 SUR2 SUR7 SUT1
SUT2 SWH1 SWI1 SWI4 SWM2 SWP1 SYG1 SYO1 TAF13 TAF8 TAM41 TAR1 TAX4 TCB1 TCB2 TCB3 TCD2 TDA10 TDA11 TDA3 TDA5 TDA6 TDA7 TDA8 TDH1
TDH2 TEC1 TEF4 TEP1 TFA1 TFS1 TGL3 TGL4 THI11 THI12 THI13 THI2 THI4 THI5 THI7 THI72 THI74 THI80 THO1 THP2 THP3 THR1 THR4 THS1 TIF1
TIF3 TIF34 TIF4631 TIF5 TIM10 TIM11 TIM13 TIM21 TIM44 TIM9 TIP1 TIP20 TIP41 TIR1 TIR2 TIR3 TIR4 TKL1 TKL2 TLD1 TMA10 TMA17 TMA20 TMC1 TMT1
TOF2 TOK1 TOP2 TOP3 TOR1 TOS2 TOS3 TOS8 TPC1 TPI1 TPK1 TPM1 TPO1 TPO2 TPO3 TPO4 TPS1 TPS2 TPS3 TRA1 TRK1 TRM11 TRM8 TRM82 TRP2
TRP3 TRP4 TRP5 TRX3 TSA1 TSA2 TSC10 TSL1 TSR2 TUF1 TUS1 TVP15 TY1B-A TY3A-G TYE7 TYR1 TYS1 UBA2 UBC4 UBC5 UBC6 UBC8 UBC9 UBP11 UBP15
UBP7 UBX3 UBX5 UBX6 UBX7 UFO1 UGA2 UGA3 UGA4 UGX2 UIP3 UIP4 ULA1 ULS1 UPS2 URA1 URA10 URA2 URA3 URA4 URA5 URA7 URA8 URB1 URC2
URH1 URN1 USV1 UTH1 UTP10 UTP13 UTP15 UTP18 UTP21 UTP25 UTP4 UTP5 UTP8 UTR2 UTR5 VAB2 VAC7 VAM3 VAM7 VAS1 VBA5 VEL1 VHR1 VHR2 VID24
VID27 VID28 VID30 VMA13 VMA8 VPS1 VPS13 VPS15 VPS25 VPS29 VPS34 VPS53 VPS54 VPS73 VRG4 VTC2 VTC4 VTH1 VTH2 WHI2 WHI4 WRS1 WSC2 WSC4 WTM1
WTM2 WWM1 XBP1 XDJ1 XKS1 XRS2 YAK1 YAP1 YAP5 YAP6 YAT1 YAT2 YBT1 YCH1 YCK1 YCT1 YDC1 YEF1 YEH1 YEL1 YEN1 YET2 YGK3 YGP1 YHB1
YHK8 YHP1 YJR084W YJU2 YLF2 YMC1 YMC2 YPC1 YPK2 YPK9 YPS1 YPS3 YPS5 YPS6 YPT10 YPT35 YPT6 YRF1-1 YRF1-2 YRF1-3 YRF1-5 YRF1-6 YRF1-7 YRF1-8 YRM1
YRO2 YRR1 YSC83 YSY6 YTA6 YTM1 YTP1 YVC1 YVH1 ZDS2 ZEO1 ZIM17 ZIP1 ZIP2 ZPR1 ZPS1 ZRG8 ZRT1 ZRT3 ZTA1 ZWF1
